Organism: Arabidopsis thaliana
Source: UniBind robust binding sites (part 3 of 3)
Method: ChIP-seq peaks with a well-placed motif match, within 1000 bases of a transcription start site

Genes with a site, most supported first, continued:
RGF6, ATG8F, AT4G16535, AT4G16650, AT4G16670, AT4G16680, AT4G16770, HB-2, AT4G16800, SNC1, RPP5, AT4G16983, RLM3, CLPR4, UGLYAH, AT4G17070, AT4G17085, AT4G17100, AT4G17150, AT4G17240, AT4G17243, AT4G17245, AT4G17280, NS1, AT4G17350,
AT4G17360, AT4G17370, AT4G17420, ERF6, UCH3, KAN3, HDG4, AT4G17713, AT4G17720, SYP23, AT4G17790, AT4G06745, AT4G17840, UBP20, AT4G17910, AT4G17950, AT4G17960, AT4G18030, PHYE, SSP4b, AT4G18150, PUP10, AT4G18230, SS4, AT4G18280,
AT4G18300, AT4G18340, AT4G18380, TCP2, AT4G18422, CIPK12, RABA1d, AT4G18810, AT4G18815, AT4G18820, AT4G06850, OFP5, AT4G06855, AT4G18900, NIP1;2, AT4G18950, VPS25, AT4G19010, CMT2, ERD3, AT4G19130, AT4G19140, AT4G19200, AT4G19380, AT4G19390,
MIR168a, AT4G06885, AT4G19420, AT4G06890, AT4G19430, AT4G19620, AT4G19645, AT4G19650, AT4G06910, MIR4240, AT4G06920, AT4G19830, PP2-A1, KUP9, AT4G19985, FRS1, AAH, AT4G20290, AT4G20300, AT4G20320, AT4G20325, RABE1b, AT4G20362, LSD1, AT4G20430,
AT4G20720, AT4G20830, AT4G20835, AT4G20840, TPP2, AT4G20860, FAH2, AT4G20880, AT4G20930, AT4G20935, GHR1, AT4G21060, AAT1, AT4G21170, ATERDJ2B, B120, B160, AT4G21450, FMN/FHY, FBS2, AT4G21515, AT4G21620, AT4G21740, BGLU47, AT4G21770,
AT4G21780, TOM1, AT4G07030, DER2.1, AT4G21820, MSRB2, AT4G21865, AT4G21930, AT4G21970, AT4G22120, EBS, AT4G22233, AT4G22240, AT4G22250, IM, MRB1, AT4G22290, CDS2, AT4G22350, AT4G22360, AT4G22470, ORP2A, AT4G22560, AT4G07090, AT4G22580,
AT4G22620, AT4G22630, MYB85, AT4G22730, MBD1, AT4G22754, AT4G22755, AT4G22770, ACR7, AT4G22840, AT4G22850, FZR2, AT4G22990, TRM11, AT4G07110, IQD22, RBL7, EMB1290, CRK18, CRK19, U1.2, AT4G23420, AT4G23440, AIRP1, AT4G23460,
AT4G23470, AT4G07135, U1.12p, SGT1A, AT4G23730, AT4G23740, AT4G23770, 3xHMG-box2, AT4G23885, UGE2, CSLG3, AT4G07200, AT4G24025, AT4G24026, AT4G24030, AT4G07235, AT4G07240, AT4G07245, YSL1, SHD, EMB140, AT4G24275, AT4G24290, AT4G07255, AT4G24350,
AT4G24413, AT4G24420, CER2, AT4G24530, PGI1, TAR2, NBR1, AT4G24700, FC2, AT4G24790, AT4G24810, AT4G24840, PAP24, TTL, AT4G07300, AT4G24974, AT4G24975, ATGP4, ACP4, AT4G25070, FSD1, AT4G25170, AT4G07365, AT4G25180, AT4G25260,
AT4G25320, SHB1, AT4G07375, AT4G25410, GA20OX1, AT4G25433, AT4G07395, DREB1A, SLK1, ACYB-2, AT4G25580, AT4G25670, AT4G25680, BETA-OHASE 1, AT4G25770, AT4G25780, GPP1, ORP4A, AT4G07465, AT4G25870, PUM6, AT4G25885, NFU3, AT4G26095, AT4G07535,
AT4G26210, AT4G26288, AT4G26290, AT4G26450, WIP1, CPSUFE, UKL4, AT4G26620, WRKY20, AT4G26675, AT4G26680, SHV3, EXT-like, AR192, AT4G26790, AT4G26910, AT4G26950, ACO2, ATRBP45C, EMB2788, AT4G27240, AT4G27250, AT4G27300, BBX28, AT4G07805,
AT4G27350, RD26, PORB, AT4G27450, CBSX5, AT4G07845, AT4G07855, PPI1, AT4G27595, GTG2, AT4G27660, AT4G27700, CYP709B3, AT4G27720, AT4G07895, OPT6, FEY, AT4G27870, AT4G27875, AT4G27880, CRF4, UBC9, SLAH2, AT4G27980, AT4G28005,
AT4G28010, UMAMIT33, AT4G28085, AT4G28088, DGK6, AT4G08015, AT4G28180, ULT1, EXPB3, RMA2, AT4G28290, AT4G28310, HAE, AT4G28570, PHR1, ABCB23, IAA11, PSB28, AT4G28690, AT4G28703, PSAE-1, AT4G28755, AT4G28790, AT4G28840, ckl4,
AT4G28870, ckl3, CAK1AT, AIM1, AT4G29030, PAP2, ADS1, SNF7.1, OZF2, AT4G29200, GGT4, AT4G29260, AT4G08085, LCR25, PFN2, EMB2752, ACHT2, AT4G08195, AT4G29690, AT4G29735, AT4G29930, AT4G30000, AT4G30010, LCR63, VEL1,
RUXF, AT4G30240, AT4G30260, XTH24, DGK7, AT4G30400, AT4G30490, AT4G30500, GGP1, BRS1, AT4G30620, AT4G30630, MIR5634, AT4G30750, AT4G30760, AT4G30780, AT4G08355, AT4G30800, UBP24, AT4G30900, WRKY32, AT4G30940, AT4G31000, AT4G31200, AT4G31210,
AT4G31420, AT4G31430, AT4G31450, AT4G31490, WRKY11, AT4G31620, AT4G31650, RPS6, AT4G31810, AT4G31830, AT4G31860, GPX7, MIR156c, RR10, AT4G08585, AT4G08595, AT4G31960, AT4G08635, HSL1, AT4G32030, AT4G32060, Phox4, VAMP711, AT4G32160, AT4G32230,
AT4G08665, AT4G32272, AT4G32285, AT4G32290, AT4G32340, AT4G32342, AT4G32350, SHS1, CESA1, AT4G32480, AT4G32530, YUC1, AT4G32600, AT4G32610, KAT3, AME3, PC-MYB1, AT4G32750, AT4G32760, AT4G32765, VTE1, AT4G32870, HB-8, GAMMA-VPE, ATH1,
AT4G33080, U6.5, AT4G33130, AT4G33140, AT4G33150, AT4G33160, PME44, EIF3K, AT4G33370, AT4G33380, AT4G33400, SPPL1, KUP5, AT4G33540, BCA5, AT4G33700, AT4G33740, AT4G33770, AT4G33800, AT4G33905, OST1, AT4G33970, AT4G08865, AT4G33985, DML3,
PAB2, UGT73B2, AT4G34139, AT4G34220, AT4G34270, AT4G34280, AT4G34310, HDR, AT4G34360, AT4G34412, AT4G34415, AT4G34420, AT4G34480, CAP1, CIB1, AT4G34540, GBF6, BLH6, AT4G09015, ASE2, AT4G34750, AT4G09045, AT4G09055, AT4G34800, MRL1,
AT4G34840, ROC5, AT4G34920, AT4G34950, APX3, MSI3, AT4G35070, PIP3, AT4G35110, BSK1, IDH1, AT4G35270, TMT2, CPK5, AT4G35320, AT4G35335, PIRL4, AT4G09155, RHA3B, AT4G35510, AT4G09165, AT4G35530, AT4G35540, AT4G09185, AT4G09195,
DAW1, RKD5, SERAT3;2, IDH-III, AT4G35660, AT4G35690, DAZ3, AT4G35720, AT4G35725, AT4G35730, STY17, PLDDELTA, ACO1, AT4G35840, AT4G35870, FBS4, AT4G35940, AT4G35985, AT4G35987, AT4G36000, AT4G36010, AT4G36120, AT4G36130, AT4G36197, AT4G36210,
AT4G09265, AT4G36230, AT4G09295, BGAL3, AT4G09305, AT4G36370, ROT3, AT4G09315, AT4G09325, LCB1, AT4G36500, AT4G36515, AT4G36520, BEE2, AT4G36560, RL3, AT4G36580, EMB2754, AT4G36635, PMT6, ATU2AF65A, AT4G36790, AT4G36840, AT4G36850, RAP2.10,
AT4G09405, LEJ2, AT4G09445, SPT, MAPKKK21, PLP4, AT4G37080, AT4G37130, AT4G37180, AT4G37190, AT4G37220, AT4G37250, AT4G09485, MYB73, AT4G37280, AT4G37290, CYP81H1, CYP81D5, CYP81D4, AT4G37380, SRFR1, AT4G37510, AT4G37550, AT4G37553, HLS1,
NPY5, AT4G09515, ACA2, SHR, AT4G09555, NAGS2, HHP4, SQE3, XTH7, AT4G37895, NdhM, AT4G38050, AT4G38060, AT4G38062, AT4G38140, AT4G38310, AT4G38340, EXLA2, AT4G38401, AT4G38405, AT4G38410, ROPGEF1, AT4G09705, STY46, AT4G38545,
AT4G38550, PIS2, FP6, AT4G09725, KAK, AT4G38640, AT4G38650, AT4G38670, AT4G38700, AT4G38710, AT4G38730, AT4G38760, AT4G38775, PRP4, AT4G38840, SAUR15, AT4G38890, AT4G38900, BPC5, VHA-C3, AT4G38932, AT4G38940, AT4G38950, BBX19, GH9B18,
EDS5, RD19, SHL1, AT4G39170, CESA2, CYP96A11, CYP96A12, AT4G39530, SK2, AT4G39590, AT4G39600, AT4G39630, GGT1, AGT2, TPPH, AT4G39790, AT4G39820, MIR5658, AT4G39840, AT4G09975, AT4G39970, DHS1, AT4G09985, AT4G39985, RABA4B,
AT4G40020, AT4G40030, AT4G40045, AT4G40063, AT4G40065, AT5G01010, AT5G01015, AT5G01017, AT5G01030, AT5G01050, AT5G01075, AT5G01090, SQD2, AT5G00750, AT5G00755, AT5G00760, AT5G00765, AT5G01350, AT5G01365, RSR4, LHCB4.1, FER1, AT5G01610, BRCA2B, AT5G01650,
AT5G01670, SCAR4, AT5G01740, CIPK15, AT5G01880, AT5G01950, AT5G01960, AT5G01970, AT5G01980, MIR2111b, PRA1.A1, AT5G02090, UNE18, Fes1C, AT5G02160, AT5G02180, PCS1, AT5G02230, MT2B, AT5G02385, AT5G02420, AT5G02430, AT5G02450, AT5G00855, AT5G02580,
NAKR1, AT5G02610, AT5G02615, ANK1, Cand6, AT5G02650, AT5G02720, AT5G02730, AT5G02740, AT5G00875, AT5G02760, MOS11, GSTL3, PRR7, AT5G02815, RHL2, AT5G00880, AT5G02830, LCL1, AT5G02850, AT5G02940, AT5G02950, AT5G02960, AT5G02970, AT5G03010,
AT5G00900, AT5G03030, AT5G03060, AT5G03130, JKD, DIP2, UBQ3, LAC11, LOG6, AT5G03285, IDH-V, AT5G03310, AT5G03330, AtCDC48C, AT5G03345, AT5G03420, AT5G03440, AT5G03445, ATB' ALPHA, MIR822, ATMDAR2, SBE2.2, AT5G03668, PTL, AT5G00935,
HSFA3, HD2C, ATCSLA09, AT5G03850, MLS, AT5G03870, AT5G03920, AT5G03930, AT5G03970, AT5G04020, AT5G04090, GLU1, AT5G04160, AT5G04170, WCRKC2, MIR172b, AT5G04320, NAC2, AT5G04420, BTR1L, AT5G04440, AT5G04460, SIM, AT5G04475, VTE5,
AT5G04550, DME, SIR, AT5G00975, AT5G00980, AT5G04670, ACR12, AT5G04750, AT5G04860, AT5G04885, ALA1, SUVH1, AT5G04980, TOC34, AT5G05010, AT5G05090, AT5G05100, AT5G05140, AT5G05230, AT5G05240, AT5G05280, AT5G05285, AT5G05330, AT5G05360, AT5G05400,
DREB2A, EIF2 ALPHA, AT5G05598, AT5G05600, ATE1, AT5G05710, AT5G05720, ASA1, AT5G01095, EGY2, AT5G05750, AT5G05820, AT5G05830, AT5G05840, PIRL1, UGT76C2, AT5G05880, AT5G05890, DHS, GC1, AT5G06220, AT5G06280, 2-Cys Prx B, LOG7, AT5G01265,
AT5G06430, AT5G06440, NF-YA10, AT5G06560, AT5G06570, WCRKC1, AT5G06700, HAT14, PGIP1, AT5G06930, AT5G06940, AHBP-1B, AT5G01275, AT5G07020, AT5G01285, CIPK2, SNX2b, LAC13, XBAT33, EMS1, AT5G01385, ML4, AT5G07315, APC3, AT5G07340,
AT5G07360, IPK2a, GDH2, PMSR3, AT5G07620, AT5G07670, AT5G07730, AT5G07740, AT5G07760, AT5G07770, AT5G07790, AT5G07820, AT5G07860, DGK1, AT5G08005, AT5G08055, AT5G08060, AT5G08075, SYP132, ASPGA1, AT5G01475, PK3, EMB1873, NF-YB12, AT5G08300,
AT5G08505, AT5G08510, AT5G08580, SNRK2.1, AT5G08600, AT5G08630, FLS1, AT5G08650, AT5G08660, AT5G08690, NDC1, AT5G08750, ATAF2, AT5G09300, PI-4KBETA2, EICBP.B, TOC64-V, AT5G09443, AT5G09445, AT5G09450, PMDH2, MGT7, IDL3, AT5G09850, THO1,
AT5G09890, FD4, AT5G10010, AT5G10020, MIPS3, ASN3, AT5G10290, MES5, AT5G10350, AT5G10400, AT5G10410, GRF6, PAS2, MSL2, NET2C, GTE2, AT5G10570, AT5G01775, AT5G01785, SNOR77, AT5G10625, AT5G10630, AT5G01815, AT5G10690, AT5G10695,
AT5G10700, AT5G10710, AT5G10770, AT5G10780, UBP22, MIR156d, AT5G10946, AT5G10950, AT5G10970, KNAT4, AT5G11080, SPS2F, AT5G11140, APT5, UAP56a, AT5G11225, HY5, OCP3, AT5G11280, YUC4, AT5G11420, AT5G11480, AT5G11490, AT5G11500, EMF1,
AT5G11600, AT5G11620, NOXY2, AT5G11650, NADP-ME2, TIM17-3, AT5G11700, AT5G11710, AT5G11730, AGP15, AT5G11850, AT5G11900, LOG8, AT5G12043, AT5G12120, PDE149, CYS1, CLT3, MED19A, DGS1, LRP1, AT5G12360, TPR16, AT5G12470, NF-YA1,
AT5G12850, AT5G12890, AT5G12940, AT5G12970, AT5G12980, AT5G13090, AT5G13100, PBS1, AT5G02015, GILP, AT5G13200, AT5G02055, AT5G13225, AT5G13230, AT5G13240, CRN, AT5G13295, Rap2.6L, AT5G13360, NEF1, FY, AT5G13500, SULTR4;1, AT5G13565, AT5G13560,
DCP2, AT5G13590, GUN5, PDAT, PAO1, AT5G13880, MIR848, AT5G13950, SUVH4, AT5G02135, AT5G14035, PHT3;1, AT5G14050, AT5G02155, AT5G14120, IMD1, AT5G14210, AT5G02175, AT5G14240, COP13, AT5G14260, BET9, AT5G14275, AT5G14370, AT5G14430,
NAC085, AT5G14495, AT5G02265, AT5G14690, AT5G14720, AT5G14880, GMII, AT5G15040, AT5G15080, AT5G02335, AT5G15190, AT5G15220, AT5G15320, SPX4, AT5G15340, AT5G15400, DND1, EDL1, SP1L4, AT5G15640, RGP2, AT5G15700, AT5G15710, AT5G15750, GNA1,
AT5G15780, AT5G15802, AT5G15805, AT5G15810, AT5G15815, AT5G15820, CO, AT5G15845, COL1, AT5G15853, PCME, AT5G15870, AT5G15880, AT5G15950, AT5G16010, AT5G16120, AT5G16140, PGLCT, AT5G16170, AT5G16210, AT5G16235, AT5G16240, SYN4, AT5G16300, AT5G16350,
CAC1, TRXF2, AT5G16410, AT5G16420, AT5G16450, PFA-DSP5, GLN1;4, AT5G16590, AT5G02565, AT5G02575, AT5G16610, AT5G16680, ORC3, EMB2247, AT5G16720, TOZ, ITPK1, MYB9, CSLD2, AT5G16940, AT5G16950, AT5G17070, PSY, SDG40, AT5G02655,
AT5G02665, AT5G17250, AT5G02685, NAC086, AT5G17280, AT5G17350, AT5G17460, AUG7, AT5G17630, AT5G17650, AT5G17760, AT5G17780, MYB56, AT5G17847, AT5G17850, ATMS1, VDD, AT5G18005, SAUR24, AT5G02875, CSD3, NCBP, APRL7, AT5G18130, AT5G18150,
GDH1, AT5G18190, AT5G18200, AT5G18230, AT5G18245, AT5G18255, SIP1;2, AT5G18400, AT5G18403, AT5G18404, AT5G18490, AT5G18590, CHR17, AT5G18630, AT5G18640, AT5G18650, BMY3, AGP25, AT5G18760, AT5G18770, AT5G02925, AT5G18970, AT5G19070, LUL3, AT5G02955,
AT5G02985, AT5G03005, AT5G19100, TBL11, AT5G03045, ECR1, AT5G19190, APL1, AT5G19230, AT5G19250, FAF3, AT5G19290, CLT1, NUDT24, AT5G19490, AT5G19500, TUA3, AT5G19930, AT5G19940, GONST4, RPT6A, AT5G20060, AT5G20100, AT5G20170, AT5G20180,
AT5G20225, BCB, HHP1, TIP1, Phox3, AT5G20370, MGD2, CHR42, AT5G20430, AT5G03135, EFR, GER3, AGG3, AT5G03185, COPT5, AT5G20660, AT5G20670, AT5G20700, AT5G20740, AT5G20810, AT5G20840, AT5G20885, AT5G20890, JAZ12, AT5G03255,
CRR42, AT5G21020, AT5G21070, AT5G21105, AKINBETA1, CIPK26, AT5G21280, AT5G03325, AT5G03335, AT5G22040, AT5G22050, AT5G22070, AT5G22080, AT5G22090, CAF1b, NIT4, AT5G22315, AT5G03395, AT5G22480, MIR8173, INV-E, AT5G22520, ADT5, emb1211, AT5G22780,
AT5G22820, MGT10, AT5G03535, AT5G22850, AT5G22875, CaS, TGH, NF-YB13, AT5G23100, AT5G23130, SCPL34, AT5G03585, STP11, AT5G23280, AT5G23340, MIA40, AT5G03615, HMGB6, LCBK1, AT5G23480, AT5G23520, AT5G23575, PDR2, AT5G23665, LCB2,
AT5G03635, AT5G23680, AT5G23690, AT5G23700, AT5G23760, AT5G23850, TUB8, AT5G23870, AT5G23920, AT5G24000, SLAH3, AT5G24060, AT5G24130, AT5G24210, AT5G24240, MEB2, SS1, AT5G24320, EMB2024, AT5G24460, AT5G24480, AT5G24490, TTG1, AT5G24570, AT5G24575,
AT5G03765, AT5G24600, AT5G24710, AT5G24735, VSP2, AT5G24890, GDU5, AT5G24990, AT5G25030, AT5G25040, AT5G25050, AT5G03915, CYP71B11, ESE3, AT5G03945, AT5G25240, AT5G25280, AT5G25360, AT5G04025, AT5G04035, tny, GA3, AT5G26160, AT5G26220, AT5G04225,
AT5G26280, MSS1, AT5G26717, AT5G26731, AT5G26720, AT5G26690, AT5G26700, AT5G26680, AT5G26790, TRM8, NHX1, SFP1, AT5G04405, PNC2, AT5G04435, AT5G27730, AT5G27893, AT5G27920, AT5G27930, AT5G04595, AT5G04605, AT5G27970, AT5G28040, AT5G28150, NEK3,
AT5G28442, AT5G04785, AN3, WVD2, PHL1, XGD1, OS9, CAC2, AT5G35405, AT5G35430, AT5G35460, GS2, AT5G35735, AT5G35740, SAP, AT5G35927, CCB3, AT5G36160, PP2C74, AT5G36930, DEG10, ARF8, RVE2, AT5G05455, AGL105,
AT5G37420, AT5G37440, AT5G37490, GSR 1, AT5G37740, AT5G37790, OXP1, AT5G37860, AT5G37930, AT5G37940, AT5G05625, AT5G38200, AT5G38210, AT5G38240, AT5G38300, GRF3, AT5G38510, AT5G38520, TSBtype2, PERK8, AT5G05785, AGL77, PMAT1, EXPA21, AHP3,
EDL2, AT5G39380, AT5G05925, AT5G39410, SGR4, AT5G39520, AT5G39530, AT5G39535, CDF2, AGL81, AT5G39865, AT5G39895, AT5G39990, AT5G40030, AT5G40150, AT5G40153, AT5G40190, DEG9, UMAMIT40, AT5G40250, AT5G40340, CRK42, AT5G40382, AT5G06035, U6acat,
AT5G40400, AT5G40450, AT5G40470, EMB3012, AT5G40540, GPDHp, AT5G40640, AT5G40660, AT5G40670, LHT1, UPM1, AT5G40855, AT5G40860, UK/UPRT1, CLC-A, AT5G06085, AT5G40960, AT5G40970, RWP1, AT5G41071, AT5G41190, AGL75, UBC4, XPB1, AT5G41490,
AT5G41590, BTI3, AT5G41620, AT5G41660, MIR319b, AT5G41670, AT5G41675, AT5G41680, AT5G41685, AT5G41690, UBC8, AT5G06185, AT5G41730, AT5G41740, AT5G41761, AT5G41800, AT5G06235, AT5G06245, AT5G41850, AT5G41860, MED10A, AT5G41920, AT5G42070, AT5G42092, scpl42,
UBL5, AT5G42420, AT5G42440, AT5G42460, AT5G42660, BKI1, UBC18, AT5G43000, NPQ6, RD21B, PUM13, AT5G43155, AT5G43190, AT5G43450, AT5G43455, AT5G43460, RPP8, AT5G43480, AT5G43590, UAH, AT5G43620, AT5G06525, TZP, AT5G43670, KCS20,
AT5G43790, AGO10, AT5G43830, HSFA6A, CLH2, AT5G43870, MYA2, SUVR2, AT5G44040, AT5G44050, AT5G44060, AT5G44063, ckl7, GLK2, AT5G44230, ALA2, AT5G06565, RING1A, AT5G44283, AT5G44286, PDF1.2, AT5G44578, AT5G44582, MAP18, AT5G44680,
AT5G44730, CHR4, ARAD2, DSS1(V), AT5G45020, NPR3, MIR168b, AT5G45350, AT5G45455, AT5G45630, AT5G45660, AT5G45670, AT5G45720, AT5G45740, AT5G45745, RABA1c, CIPK20, AT5G45910, AT5G45920, AT5G45950, AT5G46060, AT5G46080, AT5G46085, AT5G46090, APE2,
AT5G46170, AT5G46190, AT5G06785, KAT1, MCM3, AT5G46295, AT5G46297, FLS2, SSP4, AT5G06825, AT5G46440, AT5G46450, BSK2, AT5G46620, AT5G46630, AGD9, AT5G46780, AT5G06880, BOU, AT5G46810, AT5G47030, AT5G06925, AT5G06935, AT5G06945, LIL3:2,
BI1, AT5G47180, ERF2, AT5G47330, AT5G06985, HAT2, AT5G07005, AT5G47380, AT5G47430, AT5G47435, AT5G47440, AT5G47490, RABA5a, AT5G47550, TDT, AT5G07015, NF-YB2, AT5G47700, AT5G47710, PGLP2, FPS1, AT5G47900, RBOHD, AT5G47940, GFA2,
AT5G48040, OBE2, NSP5, AT5G48190, AT5G48200, ACAT2, AT5G48240, BBX8, ADG1, AT5G48320, sks3, AT5G48465, AT5G48470, AT5G48540, FKBP15-2, AT5G48590, AT5G48640, AT5G48650, AT5G48680, AT5G48790, PANC, KAT5, AT5G07295, LCR12, AT5G48960,
AT5G49015, AT5G49120, HRB1, AT5G49280, GATA16, AT5G49430, AT5G49435, bZIP1, CP1, AT5G49500, PFD3, WRKY48, AT5G49525, AT5G49530, AT5G49540, BLOS2, AT5G49665, AT5G49690, AT5G49700, NFU2, ELO3, AT5G50340, AT5G50345, AT5G50360, AT5G50361,
CPI1, EXO70F1, AT5G07635, AT5G50443, AT5G50450, HVA22E, AT5G50740, AT5G50805, MAB1, AT5G50890, FUM2, AT5G51030, SDHAF2, APC2, AT5G51130, AT5G51250, AT5G51260, AT5G51300, SWI1, AT5G51340, AT5G51360, AT5G51370, EYE, AT5G51440, EXL3,
AT5G51570, AT5G51580, AT5G51585, AT5G51590, PLE, AT5G51610, PBS2, KEA5, NEET, AT5G51730, AT5G07785, AT5G51740, AT5G07795, SBT1.3, AT5G51780, AT5G07835, AT5G07845, PGM, AT5G52050, AT5G07855, BAG1, HDG7, RUP1, CYP96A4, AT5G52410,
AT5G52420, HCF106, SCL8, AT5G52550, USP, WRKY27, AT5G52850, AT5G52950, AT5G52960, SPDS3, CNGC1, AT5G53140, AT5G07955, RCAR3, PTB2, SPCH, AT5G53270, PDV1, UBC10, AT5G53310, AT5G07985, PMEPCRF, FOP1, AT5G53420, GLT1,
AT5G53500, VPS26A, AT5G53540, YSL3, CB5-E, AT5G08015, GRF7, AT5G53740, AT5G53780, AT5G53840, AT5G08065, U3B, AT5G08095, HB52, AT5G54130, AT5G54240, CNGC4, LHCB3, CcdA, AT5G08175, AT5G54300, PHOS32, CLUB, BBX29, AT5G54540,
AT5G08215, ATK3, TSB1, AT5G54910, AT5G54920, AT5G54940, AT5G54950, PDC2, AT5G54970, AT5G55050, VTC5, AT5G55140, AT5G55180, RAN3, MAP65-1, AT5G55290, KCO1, AT5G55640, AT5G55790, AT5G55800, AT5G55830, NOI, emb2731, AT5G55960, CBL2,
AT5G56020, HSP81-2, AT5G56040, COX15, AT5G56100, UBC30, ARP8, AT5G56190, AT5G08445, AT5G56220, AT5G56240, WRKY2, CSN6A, PEX5, ATCRT1, AT5G56350, AT5G08495, AT5G08515, AT5G08525, PSL4, AT5G56365, AT5G56380, AT5G08585, OXS3, AT5G08605,
NAC099, AT5G56670, SYNC1, AT5G56690, AT5G56730, SERAT1;1, AT5G56840, AT5G08645, GNC, BGAL4, AT5G56880, AT5G08685, AT5G56980, AT5G56985, ckl12, ABI2, AT5G57060, AT5G57100, PAP28, AT5G57210, CYP81F2, AT5G57270, RID2, HA3, ZTL,
AIL5, GS1, AT5G08715, TCH4, AT5G57567, XBAT32, MIR8167e, AT5G57830, SKIP1, AT5G08815, TIL, AT5G58120, FHIT, EMB3143, AT5G08830, NET4A, AT5G58330, AT5G58340, AT5G58375, SNX2a, AT5G58450, MIR390b, AT5G58480, AT5G58490, FOLK,
AT5G08840, AT5G58570, AT5G58575, PMR5, PSY1, PLC1, PLC4, Mik, DDB2, cPT4, ftsh9, TOPP2, HAI1, AT5G08895, AT5G59230, AT5G59240, AT5G59250, UXS3, UBC7, MBD6, AT5G59410, ORP3C, TRP1, AT5G59450, AT5G59460,
AT5G59470, AT5G59480, RDUF2, MIR8167f, SRR1, AT5G59690, VIP2, HSP18.2, AT5G59732, EXO70H7, RHL41, ADF4, AT5G59945, AT5G59950, AT5G59960, AT5G60130, AT5G60160, AT5G60170, PUM19, AT5G60190, TMO6, AT5G60400, SIZ1, AT5G60460, PDX2,
GRIK2, AT5G08960, AT5G60630, REV, ABCG28, AT5G60750, ABCF1, AT5G08975, AT5G08980, RABA1f, MYB34, COB, AT5G60980, RPA70D, EXO70E2, ECT3, GR-RBP3, HDA18, AT5G61090, PDCB1, AT5G61140, AT5G61200, SNAP33, AT5G61240, AT5G61290,
AT5G61340, AT5G61390, AT5G61400, RPE, AT5G61412, AT5G09000, AT5G09005, AT5G61445, AT5G61450, U2.7, MIM, AT5G61470, PXY, ATG3, AT5G61510, AT5G61520, AT5G61530, AT5G61560, PFK4, AT5G61620, AT5G09020, AT5G61670, Tudor2, CNX1, APC1,
BON1, APO3, AT5G61940, AT5G61990, AT5G62030, AT5G62130, ERL1, NAC101, BAG7, AT5G62400, AT5G09065, AT5G09070, AT5G62420, ALDH12A1, UBC3, AT5G62570, AT5G62573, AT5G62610, AT5G62620, ELF5, GTR2, TUB2, AT5G62710, DXR, AtVEX1,
AT5G62860, RAC10, AT5G09090, AT5G62900, AT5G62910, AT5G09095, AT5G62960, AT5G62998, AT5G09125, AT5G09130, EMB2759, AT5G63120, AT5G63130, AT5G63145, AT5G63150, NPX1, AT5G63340, AT5G63370, AT5G63380, AT5G63440, AT5G09165, AT5G63490, FP3, AT5G63620, AT5G63640,
SNRK2.5, PDF2.5, AT5G63690, AT5G63700, SHA1, NAC102, MUM2, UVR8, PP7, VPS20.1, HDH, AT5G63900, FCLY, TOP3A, AT5G64030, PSAN, XYP1, AT5G64090, AT5G64130, AT5G64170, AT5G64180, SC35, AOX2, AT5G64220, AT5G64230,
GCH, AGP1, NPH3, SAC51, FKBP12, AT5G64395, AT5G64400, AT5G64430, AT5G64460, TBL12, MGT9, AT5G64572, HAM1, C/VIF2, AT5G64640, CMPG2, AT5G64690, AT5G64710, AT5G64780, AT5G64790, WRKY51, DPE1, AT5G64870, AT5G64880, CIP8,
AT5G65015, ANNAT2, AT5G65030, MAF5, ACX2, AT5G65120, SDH2-3, AT5G09305, AT5G65220, AT5G65225, AT5G65240, AT5G65260, RABA4a, GCL1, AT5G65290, AGL78, HB25, AT5G09365, AT5G09375, GRF8, AT5G65440, AT5G65445, UBP17, AT5G65520, AT5G65560,
AT5G65570, AT5G09405, AT5G09425, IAA9, AT5G65685, AT5G09435, AT5G09465, LINC4, ATBCAT-5, AT5G09505, AT5G09515, PSK5, ACR1, AT5G65910, AT5G65920, CHY1, AT5G65950, ATGRIP, STR16, MIR170, AT5G66080, AT5G66090, STR18, CPK28, GATA5,
AT5G66330, AT5G66335, AT5G66340, SHI, FOLT1, AT5G66430, AT5G66440, LPPepsilon2, MAN7, AT5G66480, AT5G66490, AT5G66560, DAR3, AT5G09665, AT5G66675, DGL1, AT5G66720, AT5G09695, IDD1, CHR1, AT5G09705, AT5G66770, AT5G66780, AT5G66810, AT5G09775,
AT5G66820, AT5G09785, SNRK2.3, AT5G66900, AT5G66910, AT5G66985, MAPKKK19, AT5G67090, ICU2, ALC, AT5G67130, AT5G67140, AT5G67200, IRX15-L, AT5G09845, AT5G67220, IRX14-L, CYCD3;2, NRAMP4, AT5G09875, CKA1, AT5G67385, AT5G09895, AT5G67390, RHS19,
AT5G67488, AT5G67490, VDAC2, AT5G67510, APK4, PUB49, AT5G67550, ARLA1D, TRB2, FRO1, U2.8, AT5G09955, AT5G67640

Transcription factor: ARR14 (response regulator 14)
